Organism: Homo sapiens
Source: Harmonizome dataset CCLE Cell Line Gene Mutation Profiles
Set type: cell line
Association: gene-cell line associations by mutation of gene in cell line
Measurement: gene mutation by hybrid capture sequencing

Genes (87):
MECOM, GRIN2A, MSH3, SUZ12, RPS6KL1, BCR, KRAS, EIF4E, ZNF423, TTBK2, ILK, STK36, NPM1, KMT2C, EGFR, APC, EIF2AK1, MAPK12, VEGFC, CREB3L2, CHIC2, AAK1, PRKDC, PTTG1, ROBO1,
FNBP1, FN1, ATM, CEP43, PGR, RAPGEF2, TMEM123, NEK10, EIF2AK4, AKAP12, CHRNA5, PDGFRA, NFKB1, NUP214, STK25, SMURF2, PAPPA, MINK1, TP53, HNF1A, COL1A1, ITPR2, ADAM28, LMNA, DACH1,
TCF21, ADGRG4, MAP2K2, GRIA3, STK17A, CAMKK2, SCARA5, PI4KB, ALPK2, MAP3K14, NCAM1, BAG4, HIF1A, CLTCL1, ADAM17, NCAPD3, KLK7, ETV6, PDE4DIP, TRIM33, TSC1, GUCY2C, PRKD3, PIK3R1, PAX3,
TOX, AKAP9, NCOA3, LMTK1, PCDH15, NPR1, MAML3, MAP3K1, NR1H2, MAP2K6, CACNB2, PTPRD

Set: NCIH747
disease: colorectal adenocarcinoma (Cell Line Ontology, CLO_0008114)
